PMC6594773-aaw4640 Table S1.xlsx-R109K Down list-Gene ID
Homo sapiens, Enrichr library Rummagene signatures

Study: PMC6594773
Set type: gene sets mined from supplementary tables of open-access papers
Resource: https://rummagene.com/

Labelled down (170):
SULT1A3, NFATC2, NLRP5, PSAPL1, PCDHB14, FSTL3, CA12, LRRC15, KLK8, CLIC3, CXXC4, TMEM130, NUB1, KRT4, LMO1, TSPAN2, ABAT, GLMP, SEMA3B, VWF, KRT5, FLVCR2, OLFML2A, LFNG, SALL4,
GBGT1, COL1A1, CPS1, ALDOC, PCDHB12, STRA6, KLK13, LCN2, CPNE7, FBXO2, DCBLD1, COL5A1, ALOX5, NRN1, SHC2, PCYT1B, L1CAM, RARRES2, HSPG2, FAM13C, MN1, PDGFRA, REEP6, EGLN3, MICU3,
TNNC1, BHLHE41, ALDH3B1, MMP19, OLFML3, CREB3L1, KLHL26, PTGIS, SERPINA3, KREMEN2, EDN2, AGAP3, C1RL, PRICKLE2, EPHA3, VGF, PNPLA3, JUP, LTBP2, GASK1B, OSBPL10, ADGRG1, MEIS1, SULT1A1, GPR20,
ARHGEF40, PMEPA1, NTM, HOXD10, SMARCD3, AJUBA, ADSS1, P2RX6, IDUA, KIAA1755, CASTOR1, FOXS1, SLC2A3, VAV1, PCDHB5, LMBR1, HOXD11, RENBP, PCOLCE, PCDHB11, GALNT15, SLC2A14, MEDAG, SARDH, TNIK,
LAMA4, SLC13A3, LDLRAD4, SYT12, TUBB4A, NYNRIN, MAP2K6, CLDN4, PLXDC2, TCN2, MAP7D2, ALDH1L2, SOCS1, PCK2, SERPINE1, MMP7, HMCN2, ARSI, RUNX3, MYL9, SDC3, TUBA4A, SRGN, WDR88, CLSTN3,
TUBB3, IGSF10, CA11, TMEM176A, ADAM19, DEPTOR, SLC4A2, TUBA3C, ABCB8, TMEM132A, ATP1A2, PODNL1, IGLON5, PDIA4, SLC2A4, ABCC3, FKBP7, MMP14, VASN, ZNF608, AHNAK2, GRAMD4, SULT1A2, CMKLR2, TRIB2,
REPIN1, MISP, DHTKD1, TUBA3D, LIF, TSHZ2, EDIL3, KCNA7, RCAN2, SULT1A4, ALDH1L1, NFATC4, WNT6, DAPP1, TUBA1A, IGFBP5, LRP5, TRPV3, TTLL1, EPHX2
